cognitive disorder
Homo sapiens, Alliance of Genome Resources disease annotations

A disease of mental health that affects cognitive functions including memory processing, perception and problem solving.

Identifier: DOID:1561
Synonyms: Clerambault syndrome; cognition disorder; Cognition Disorders; cognitive disease; Delirium, Dementia, Amnestic, Cognitive Disorders; Kandinsky Syndrome
Parent terms: is a disease of mental health
Child terms with annotated genes: X-linked female-restricted neurodegenerative disorder with Parkinsonism and cognitive impairment (1); Huntington's disease-like 2 (1); hereditary spastic paraplegia 75 (1); amnestic disorder (16); Huntington's disease (133); dementia (614); anxiety disorder (88); psychotic disorder (282); mood disorder (241); subacute delirium (32); Cognitive Dysfunction (5)
Further genes annotated only to more specific terms: 949
Evidence codes: IAGP association of genotype and phenotype; IDA direct assay; IEA electronic annotation; IEP expression pattern; IMP mutant phenotype

Associated genes (45):
- ACTR3 (actin related protein 3): marker via orthology, IEA based on Actr3 (Rno)
- ADAM10 (ADAM metallopeptidase domain 10): marker via orthology, IEA based on Adam10 (Rno)
- ADIPOQ (adiponectin, C1Q and collagen domain containing): marker, IEP PMID:20727007
- AGER (advanced glycosylation end-product specific receptor): marker via orthology, IEA based on Ager (Rno)
- APBB2 (amyloid beta precursor protein binding family B member 2): implicated, IAGP PMID:23384821
- APOC3 (apolipoprotein C3): implicated, IAGP PMID:19424489
- APOE (apolipoprotein E): implicated, IAGP PMID:12231459
- APP (amyloid beta precursor protein): marker via orthology, IEA based on App (Rno) | implicated, IDA PMID:17536186; IMP PMID:19101630
- BACE1 (beta-secretase 1): marker via orthology, IEA based on Bace1 (Rno)
- BDNF (brain derived neurotrophic factor): implicated, IAGP PMID:23517654 | marker via orthology, IEA based on Bdnf (Rno)
- CARTPT (CART prepropeptide): marker via orthology, IEA based on Cartpt (Rno)
- CHRFAM7A (CHRNA7 (exons 5-10) and FAM7A (exons A-E) fusion): implicated via orthology, IEA based on Chrna7 (Rno)
- CHRNA7 (cholinergic receptor nicotinic alpha 7 subunit): implicated via orthology, IEA based on Chrna7 (Rno)
- COMT (catechol-O-methyltransferase): implicated, IAGP PMID:16542182; IAGP PMID:31301644 | implicated via orthology, IEA based on Comt (Mmu)
- CSF3 (colony stimulating factor 3): implicated, IDA PMID:20410588
- DBN1 (drebrin 1): marker, IEP PMID:16783169 | marker via orthology, IEA based on Dbn1 (Rno)
- DMD (dystrophin): implicated, IAGP PMID:24265581
- EPHB2 (EPH receptor B2): marker, IEP PMID:23314923
- ESR2 (estrogen receptor 2): implicated, IAGP PMID:17889406
- FGF2 (fibroblast growth factor 2): implicated, IDA PMID:17955369
- GHRH (growth hormone releasing hormone): implicated, IDA PMID:23689947
- GRIN1 (glutamate ionotropic receptor NMDA type subunit 1): marker via orthology, IEA based on Grin1 (Rno)
- GRIN2A (glutamate ionotropic receptor NMDA type subunit 2A): marker via orthology, IEA based on Grin2a (Rno)
- GRIN2B (glutamate ionotropic receptor NMDA type subunit 2B): marker via orthology, IEA based on Grin2b (Rno)
- GRM5 (glutamate metabotropic receptor 5): implicated via orthology, IEA based on Grm5 (Rno)
- GSR (glutathione-disulfide reductase): marker, IEP PMID:18320305
- HMGB1 (high mobility group box 1): marker via orthology, IEA based on Hmgb1 (Rno)
- HSP90AA1 (heat shock protein 90 alpha family class A member 1): marker, IEP PMID:23948885
- HTR7 (5-hydroxytryptamine receptor 7): implicated via orthology, IEA based on Htr7 (Rno)
- IL1B (interleukin 1 beta): implicated via orthology, IEA based on Il1b (Rno)
- IL4 (interleukin 4): marker via orthology, IEA based on Il4 (Rno)
- IRAK1 (interleukin 1 receptor associated kinase 1): marker via orthology, IEA based on Irak1 (Rno)
- LAMP2 (lysosome associated membrane protein 2): implicated via orthology, IEA based on Lamp2 (Rno)
- MAPT (microtubule associated protein tau): implicated via orthology, IEA based on Mapt (Rno)
- MMP3 (matrix metallopeptidase 3): marker via orthology, IEA based on Mmp3 (Rno)
- MMP9 (matrix metallopeptidase 9): marker via orthology, IEA based on Mmp9 (Rno)
- NKAIN2 (sodium/potassium transporting ATPase interacting 2): implicated, IAGP PMID:34099189
- NR3C1 (nuclear receptor subfamily 3 group C member 1): marker via orthology, IEA based on Nr3c1 (Rno)
- NTRK2 (neurotrophic receptor tyrosine kinase 2): implicated via orthology, IEA based on Ntrk2 (Rno)
- PPARG (peroxisome proliferator activated receptor gamma): implicated, IAGP PMID:18639367
- PPP1R9B (protein phosphatase 1 regulatory subunit 9B): marker via orthology, IEA based on Ppp1r9b (Rno)
- PTGER2 (prostaglandin E receptor 2): implicated via orthology, IEA based on Ptger2 (Rno)
- RELA (RELA proto-oncogene, NF-kB subunit): marker via orthology, IEA based on Rela (Rno)
- SCN8A (sodium voltage-gated channel alpha subunit 8): implicated, IAGP
- TARDBP (TAR DNA binding protein): marker, IEP PMID:21865887
